box C/D sno(s)RNA processing
Saccharomyces cerevisiae S288C, Gene Ontology annotations

Any process involved in the conversion of a primary box C/D type small RNA transcript into a mature box C/D RNA.

Identifier: GO:0034963
Parent terms: is a box C/D sno(s)RNA metabolic process; is a sno(s)RNA processing
Child terms with annotated genes: box C/D sno(s)RNA 3'-end processing (6); intronic box C/D snoRNA processing (10)
Aspect: biological process
Evidence codes: IEA electronic annotation; IMP mutant phenotype

Genes annotated directly (1):
- RNT1 (ribonuclease III): involved in, IMP PMID:23201338; IEA

Further genes annotated to more specific terms (16):
- NOP1 (rRNA methyltransferase NOP1)
- NOP56 (snoRNP complex protein NOP56)
- NOP58 (RNA-processing protein NOP58)
- POP1 (ribonuclease P/MRP protein subunit POP1)
- POP3 (Pop3p)
- POP4 (RNase P/RNase MRP complex subunit)
- POP5 (RNA-binding protein POP5)
- POP6 (ribonuclease P/MRP protein subunit POP6)
- POP7 (ribonuclease P/MRP protein subunit POP7)
- POP8 (ribonuclease P)
- PXR1 (telomerase inhibitor)
- RPP1 (RNA-binding RNA processing protein RPP1)
- RPR1 (ncRNA)
- RPR2 (ribonuclease P protein subunit RPR2)
- SNU13 (RNA binding protein SNU13)
- YMR265C (uncharacterized protein)
